microRNA: mmu-miR-6413
Species: Mus musculus
Database: DIANA-TarBase v9

Targets supported by HITS-CLIP (36):
- Actr2 (actin related protein 2)
- Adora2b (adenosine A2b receptor)
- Ahdc1 (AT hook, DNA binding motif, containing 1)
- Ankfy1 (ankyrin repeat and FYVE domain containing 1)
- Arap1 (ArfGAP with RhoGAP domain, ankyrin repeat and PH domain 1)
- Arf3 (ARF GTPase 3)
- Armcx4 (armadillo repeat containing, X-linked 4)
- Calm3 (calmodulin 3)
- Chd7 (chromodomain helicase DNA binding protein 7)
- Cyp2s1 (cytochrome P450, family 2, subfamily s, polypeptide 1)
- Dhx57 (DExH-box helicase 57)
- Dnmt1 (DNA methyltransferase 1)
- Galk1 (galactokinase 1)
- Gltp (glycolipid transfer protein)
- Gpr183 (G protein-coupled receptor 183)
- Hnrnpa0 (heterogeneous nuclear ribonucleoprotein A0)
- Hyal1 (hyaluronoglucosaminidase 1)
- Il2ra (interleukin 2 receptor, alpha chain)
- Kdm2a (lysine (K)-specific demethylase 2A)
- Klk7 (kallikrein related-peptidase 7 (chymotryptic, stratum corneum))
- Nde1 (nudE neurodevelopment protein 1)
- Nefh (neurofilament, heavy polypeptide)
- Pcnt (pericentrin (kendrin))
- Pdxk (pyridoxal (pyridoxine, vitamin B6) kinase)
- Pvr (poliovirus receptor)
- Rap1b (RAS related protein 1b)
- Rnf44 (ring finger protein 44)
- Rps20 (ribosomal protein S20)
- Rps6ka1 (ribosomal protein S6 kinase A1)
- Slc25a25 (solute carrier family 25 (mitochondrial carrier, phosphate carrier), member 25)
- Slc2a3 (solute carrier family 2 (facilitated glucose transporter), member 3)
- Slc35f6 (solute carrier family 35, member F6)
- Tfrc (transferrin receptor)
- Tlk2 (tousled-like kinase 2 (Arabidopsis))
- Trp53inp1 (transformation related protein 53 inducible nuclear protein 1)
- Zdhhc18 (zinc finger, DHHC domain containing 18)
